mitochondrial mRNA catabolic process
Schizosaccharomyces pombe, Gene Ontology annotations

The chemical reactions and pathways resulting in the breakdown of mRNA transcribed from the mitochondrial genome and occurring in the mitochondrion.

Identifier: GO:0000958
Parent terms: is a mitochondrial RNA catabolic process; is a mRNA catabolic process
Aspect: biological process
Evidence codes: IMP mutant phenotype

Genes annotated directly (1):
- pet127 (RNA metabolism pathway protein Pet127): involved in, IMP PMID:18304578
